Cell type: Proximal cells, Kidney
Species: Homo sapiens
Database: singleCellBase
Subtypes: Proximal
Papers: Single-cell transcriptomes from Human kidneys reveal the cellular identity of renal tumors | Generation of Human PSC-Derived Kidney Organoids with Patterned Nephron Segments and a De Novo Vascular Network
Tissue: Kidney

Markers, PMID 30093597 (7):
- SLC13A3 (solute carrier family 13 member 3)
- SLC16A9 (solute carrier family 16 member 9)
- SLC17A3 (solute carrier family 17 member 3)
- SLC22A7 (solute carrier family 22 member 7)
- SLC22A8 (solute carrier family 22 member 8)
- SLC34A1 (solute carrier family 34 member 1)
- SLC7A13 (solute carrier family 7 member 13)

Markers, PMID 31303547 (9):
- AQP1 (aquaporin 1 (Colton blood group))
- CDH6 (cadherin 6)
- DLL1 (delta like canonical Notch ligand 1)
- LRP2 (LDL receptor related protein 2)
- LTL
- MAFB (MAF bZIP transcription factor B)
- NPHS1 (NPHS1 adhesion molecule, nephrin)
- PODXL (podocalyxin like)
- TCF21 (transcription factor 21)
